GO term: apoptotic mitochondrial changes
Species: Aspergillus nidulans FGSC A4
Database: Gene Ontology annotations
Description: The morphological and physiological alterations undergone by mitochondria during apoptosis.
Identifier: GO:0008637
Parent terms: is a mitochondrion organization; part of apoptotic process
Aspect: biological process
Evidence codes: IBA biological aspect of ancestor

Genes annotated directly: involved in, IBA (4):
ANIA_00394, ANIA_08525, ANIA_00403, ANIA_09315
